Organism: Homo sapiens
Source: Harmonizome dataset DISEASES Text-mining Gene-Disease Association Evidence Scores 2025
Set type: disease
Association: gene-disease associations from automated text-mining of biomedical literature
Measurement: association by text-mining

Genes (1328):
NPPB, TNNI3, ACE2, IL6, MYH14, CRP, IL1B, TNF, ACE, CD4, CKMT2, CKB, CKMT1B, CKM, IFNG, CD8A, TNNT2, AGT, IL10, CTLA4, REN, CD274, CCL2, IL17A, PDCD1,
TGFB1, CD68, TLR4, IL1A, GPT, MYH6, IL2, TTN, IL18, IL4, NPPA, TMPRSS2, IFNB1, MB, CXCL8, CXCL10, PIK3C2A, PKP2, ALB, CXADR, DSP, ICAM1, F3, IFNA1, NLRP3,
TLR3, SCN5A, VCAM1, CASP1, CCL3, PTPRC, TLR2, MYD88, DSG2, CSF2, LGALS3, AKT1, CASP3, GJA1, IFIH1, AGTR1, GAPDH, MPO, ITGAM, FOXP3, TLR9, MYH7, NFKB1, RYR2, LMNA,
IRF3, CCL5, MMEL1, EDN1, TLR7, CD80, STAT3, F2, NR3C2, MYBPC3, IL13, CCR2, MMP9, CD86, CSF3, IL5, PRF1, IL7, INS, PIK3CG, CD28, PIK3CD, PIK3CB, VWF, DMD,
PIK3CA, BCL2, FURIN, ADRB1, MTOR, HMGB1, RBM20, FN1, FLNC, PXDN, CXCL9, KCNH2, PXDNL, DSC2, STAT1, FCGR3A, FCGR3B, KCNA4, ACTB, TMEM43, CCL4, NOS3, PDCD1LG2, CCR5, HMOX1,
DNAH8, TREX1, IL33, GPT2, IL22, PF4, MAVS, NFKBIA, CYBB, JUN, CCN2, IFNA2, APOE, TLR8, ITGAX, SELE, CD40, MME, GZMB, LAG3, CXCL1, TRAF6, MAPK3, SIRT1, IL1R1,
HAVCR2, BAX, IRF7, MMP2, TBX21, SELP, CD55, PPARG, CD163, CGAS, KNG1, CYCS, TNFRSF1A, CTSL, MRC1, SLC5A2, TIMP1, TRIM21, CD69, NOS2, CD19, BAG3, HIF1A, CD40LG, BSG,
SERPINE1, PRTN3, GSDMD, TP53, FASLG, GDF15, JUP, CXCR3, MYOM2, ADAM17, JAK2, EIF2AK2, SMAD3, PTGS2, ACTC1, GATA4, TTR, IL15, PECAM1, IFNA17, TPM1, SH2D3A, GLS2, GLS, IFNA6,
DPP4, ERVW-1, GJA5, KCNQ1, PPARA, SELL, IFNA5, IFNA4, MYL2, NFE2L2, JAK1, TBK1, NOX4, SCARB2, IL9, PPARGC1A, ERBB2, IFNA10, IFNA7, IFNA14, IFNA13, IRAK1, IL6R, IFNA8, SMAD2,
IFNA16, IFNA21, GSK3B, IL1RN, SOCS1, ADRB2, CXCR4, ARG1, SPP1, KCNJ2, EGFR, IFNAR1, CASP9, IDO1, C3, CYP3A4, IGF1, BECN1, ATP2A2, POSTN, CCL11, TXN, FABP3, ICOS, ADIPOQ,
CXCL12, SCARB1, AVP, IL37, CCL7, DNTT, CASP8, COL3A1, HMGCR, THBD, AIM2, ERV3-1, ERVFRD-1, DSC3, GPX3, CXCL2, CACNA1C, CD44, PLG, IL33R, CD36, PF4V1, CTNNB1, CTSS, ISG15,
CD276, CX3CR1, FIP1L1, PRKG1, CALM3, HGF, FCGR2A, CTSB, GPX2, ANXA5, XDH, MUSK, EIF4G1, OAS1, HSPA5, HSPA4, FGF2, MYL3, HCN4, GPX7, LDB3, GPX5, GPX6, MX1, CD34,
CCR7, PIK3C3, CX3CL1, GPX8, TLR1, CD27, P2RY12, CD52, RYR1, AGER, PRKACG, LDLR, DHX58, PRKACA, COL1A1, CMA1, AGTR2, PLAT, CTF1, CSRP3, KIT, ELN, IL3, PRKACB, ITPKC,
TNFRSF4, IRF1, TNFRSF9, KCNA3, TNNI3K, IKBKB, MMP3, CASQ2, CALML6, CALML4, CALML3, PDGFRA, ACTN2, CALML5, PRL, LCN2, SH2D3C, IFNL1, CSF1, SOCS3, SRC, CD209, LEP, HLA-DRB1, ITGB2,
IL2RA, TIGIT, NCAM1, KEAP1, IL17RA, RAG1, CCR1, FCGR1A, LAMP2, FOXO3, GZMA, GATA3, SIRT3, CTRL, DNM1L, TLR5, ATP4A, POMC, ATP12A, ADM, RHOA, PPIG, IFIT1, APLN, HP,
MMP1, IRF9, TXNIP, SGCD, IL17F, RNASEL, OAS2, FCGR2B, CCL20, RELA, GCG, BCL2L1, FGF7, EGF, CD38, SOD2, IRAK4, CXCL11, MAPK8, ADAMTS13, C4A, MORC3, CCRL2, KDR, SMAD7,
SERPINC1, GJC1, STAT4, HSPD1, HLA-A, LTF, ELANE, IRF5, NCF1, MAS1L, RIPK1, CHUK, HLA-B, FOS, FGF4, TYK2, CCR6, STAT6, TSPO, THY1, SSB, IFITM3, PTEN, CCL17, FGF16,
TNFRSF18, FGF6, FGF5, FGF20, LTA, FGF9, FGF17, NRG1, TGFB3, STAT2, FGF22, FGF3, PRSS57, MMP8, MYC, ITGAL, APOA1, NT5E, PTX3, IDO2, CTNS, EPO, FGF10, CCR3, IL7R,
CAV3, FGF18, RAG2, ENG, NOD2, BRAF, IFIT3, SLC2A4, CYP1A2, PDGFRB, TIMP2, TIRAP, FGF8, TFRC, DICER1, GLA, MIF, OLR1, CD1D, TCAP, NRP1, RETNLB, TRIM33, CDH5, ATG5,
CXCR2, B2M, TLR6, ESR1, MOG, PRKAG2, OAS3, FPGT-TNNI3K, FOXO1, LOX, MFN2, BNIP3, ASZ1, KCNA5, PSMB8, HDAC9, UNC93B1, BTLA, SELPLG, PCSK9, CCL24, CYP2D6, HSP90AA1, JPH2, KCNE1,
TRDN, TNFSF13B, PTPN11, FAS, CD46, ITGA2B, HLA-DRA, NPR1, CST3, LAMP1, RNASE3, COL1A2, RSAD2, APOB, CREB1, CXCL13, LAX1, TG, ULK1, TNFRSF10A, CCK, NOX1, SIGLEC1, IL1R2, LGALS9,
CD74, ATF6, CAV1, ANGPT2, NLRP1, ALK, PPP1CA, IL18BP, TGFBR1, LCK, ENTPD1, IFNAR2, RIPK3, MLKL, TIMP4, MBP, CXCL5, PINK1, ERN1, KCND2, TNFRSF1B, HSP90AB1, NCF2, ITGAE, DUOX1,
EDNRA, HLA-DQB1, KLF2, KCND3, THBS1, PPIF, TPO, TOP2B, TNFAIP3, HPRT1, KLF4, SAMHD1, LY96, SPI1, RNASE2, AIRE, CSF1R, IL16, PKNOX1, CALR, HAMP, PDCD4, JAK3, GPX4, IFNL2,
STAT5B, ARG2, NPPC, MBL2, MAP2K3, ARRB2, CLU, PPIA, EGR1, KCNE2, FLT1, PYCARD, EPRS1, MMP12, MAP3K7, BTK, DDIT3, TGFBR2, HLA-DQA1, GRK2, SLC8A1, DNASE2, NTSR1, HBEGF, IKBKE,
ITGB1, TAC1, ADA, HSPB3, IFITM1, THBS2, MAPK14, ICAM3, GSR, PADI4, GNLY, SDC1, CTSD, EIF2AK3, LGALS9C, PVR, PDE5A, PSMB9, LGALS9B, CLEC4M, ABL1, CCL22, MERTK, TBX5, PI4KB,
STING1, H2BC21, HLA-DQA2, DUOX2, APOH, DROSHA, TRADD, CTNNA3, TRAF3, REL, CD47, ITGB3, FADD, XBP1, ACTA1, STAT5A, BCL2L11, RETN, AHR, IL22RA1, IL11, PSMB10, TFAM, KLRK1, NOD1,
IL12RB1, VCL, B3GAT1, TAB2, PCBP2, HSPB1, CISH, S100A12, EPX, AOC3, CCL19, ITIH4, TJP1, NQO1, MAP1LC3B, GLP1R, CCL26, SQSTM1, MAPK1, TNFSF9, MYPN, ADAR, NLRC4, CXCR5, VDAC1,
CTSG, CXCR6, ANXA1, CAMP, LY6E, TNFRSF25, MMP13, ABCA1, ATG7, IL21R, GLB1, ILK, IFNGR1, CYBA, OSM, PARP1, CCL8, PPP1R3A, CD2, CYP2C19, NOS1, KLRC1, INSR, PPARD, NELFCD,
APAF1, NEXN, MAP3K5, FUNDC1, IL10RB, BCL6, MYBPC2, FPGT, MYOCD, H3C12, PRKCA, H3C13, RPS6KB1, CD3E, MEF2C, H3-5, H3-3B, EXOSC10, S100A1, PGF, H3-4, IL4R, KCNJ8, CDH17, NKG7,
ERBB4, GBP5, ACKR2, TNFSF4, NR4A1, CAPN1, TGFB2, NKX2-5, HSPA1B, FGF13, GSDMA, MEFV, RORC, HLA-C, BCR, THBS4, TLR10, CXCL16, CD70, CD3D, IRF4, IL38, C4B, ANK2, LOC102723996,
TFPI, ZC3H12A, IL1RAP, GPD1L, ACHE, KITLG, FPR2, F7, ESR2, SERPING1, NOTCH1, MYL4, SRF, SYK, CADM1, S100A9, CCL21, F2R, P2RX7, TNFSF10, CDC42, HSP90B1, CCND1, ACTA2, IKBKG,
TIMP3, IL18R1, BDNF, GOT2, PLA2G2A, ARRB1, TANK, IL32, IRF8, MAP1A, HTR2A, TBL1X, TIMD4, CD63, LYVE1, RELB, WNT5A, CD5, ERCC6, IRS1, SNRNP70, MAP2K1, HSPB2, SPN, IFIT2,
CD83, VSIR, MAOA, TFEB, MPPE1, SCN3B, ZNF148, CD247, NPR3, RNASEH2A, TEK, TMC6, TNFSF11, CD81, MX2, AGO2, MMP7, HSPB6, VEGFC, SMAD4, TRIM72, NR3C1, SERPINA1, AGRN, MMP14,
EOMES, SLC2A1, PLAU, NR1I2, NCR1, ABCC9, SCN1B, ST3GAL4, AIF1, TMSB4X, FSTL1, ANKRD1, CD9, SLC9A1, IFI16, HSPA8, ANGPT1, PYGB, NTRK1, IRF2, F10, NGF, CDH2, BGN, PCNA,
SIRPA, FBN1, MFN1, RAC2, MYOZ2, CTH, PRKCB, CYP2C9, SLC44A4, BST2, MCU, TREM1, C1QA, BDKRB1, KCNIP2, ATG12, AR, MAOB, C5AR1, MYL7, IRAK3, TICAM1, TNFSF12, ICOSLG, ITGA4,
IL23A, SLAMF1, PRSS2, ETS1, CEBPB, OXT, ANXA8, APP, PTGER4, AAK1, MASP2, CLEC7A, SAE1, ADORA2A, HDAC4, PTGS1, MYH7B, DCN, KRAS, S100A4, SSTR2, CLTA, LIF, AXL, NPR2,
MET, RO60, FIS1, XIAP, SEMA4A, EP300, AZU1, TMPRSS4, ATF3, CD1C, IL12RB2, CACNB2, F11R, NFE2, CIITA, SPARC, HDAC2, SPHK1, SAA1, STUB1, FLNA, OXCT1, ANKZF1, EEF2, EIF4E,
H2AC20, IL23R, TNFRSF14, H2AC18, PDK4, CALU, SOD1, XPO5, APLNR, ALOX5, CD79A, HAND2, CAMK2D, GRK5, ENTPD2, KLRG1, BNIP3L, FGL2, TMPRSS11D, CCR9, EMD, FNDC5, ENPEP, MDK, TXN2,
IFNGR2, S1PR1, SLC25A4, TH, SST, ZAP70, DUSP1, C3AR1, ECE1, TCF21, NPY, FYN, IL10RA, NFATC3, TAB1, CCL4L2, OCLN, SLN, VAV1, PPBP, PKM, FLT3, DNASE1, ROS1, PLA2G10,
CRYAB, PTH, BACE1, ELAVL1, SOCS2, SREBF1, EPHX2, EIF2S1, CFLAR, TNFRSF8, GSDME, CTRB1, STK11, H6PD, TSHR, IFITM2, PI3, DYSF, MYLK2, SERPINA3, GYPC, C5, ADRB3, DPEP2, NAMPT,
NFATC1, HLA-DMB, CTRB2, GOLPH3, CR2, DNMT3A, C1S, FCGRT, FGF21, BDKRB2, C1QB, MANF, UTRN, BIRC5, TET2, PTAFR, SPRY1, SOX3, UCP2, GPER1, TGFA, GAD2, CXCL3, MAF, NFAT5,
CCN1, IFI44, ANPEP, MEF2A, TACR1, ADAM10, LTB4R, RBP3, MAPK11, BMP4, KCNE3, FABP4, DAG1, SENP8, TRAT1, CDH1, PROM1, RNASEH2B, CLEC4G, MAP1S, HSPA1A, SIRT6, A2M, XCL1, TSLP,
ITPR1, MFF, POTEF, DGCR8, CXCR1, G6PD, S100B, CEACAM1, TNNI1, MUC1, ADIPOR1, ACSL4, SPECC1, PANX1, PABPC1, GFAP, F8, AREG, CA6, IFIT5, HAVCR1, NEK7, PON1, C1QTNF9, CLEC6A,
PTK2, KLRD1, SAA2, LRP4, IL17RC, TIA1, ICAM2, COX4I1, CDKN2A, TXNRD1, GP1BA, MAPK13, TGM2, TNFRSF12A, FTH1, THPO, KLRB1, ABCG1, PLA2G7, MYL1, RAC1, HRH1, MMUT, FGFR1, IFNE,
OGN, MAPK7, ATG16L1, GNAQ, DIABLO, MAPK12, MAGEA3, ALOX15, NKRF, SELENOP, CACNA2D1, IRAK2, IL3RA, TNFRSF11B, ALDH7A1, ITPR3, ILF3, USP18, CYLD, HNF4A, TRIM67, KL, TNFSF8, ACSL1, BLK,
GBP1, NFATC4, CD22, C1R, TYRP1, CFB, ACBD3, BMPR2, MYL9, NEBL, HLA-DPA1, VTN, CANX, ITLN1, FUT4, SORBS2, DRD2, MAP1B, TRPM4, ANXA2, CA10, PDPN, TOR1B, TRPV1, IGF1R,
TNNT1, BMP10, GADD45B, ILF2, RANGRF, RET, IL26, CCL27, IFNLR1, DHFR, CAST, LGALS3BP, TRPV4, GCLC, CYP11B2, TOMM70, HLA-E, PRKD1, LEPR, PRKN, ORM1, PIM2, UCP3, SFRP2, CASP4,
FGF1, IFNK, NLRX1, SLC5A1, ATP6AP2, FBL, PRKD3, LPL, ATG13, IL27RA, EPAS1, ROCK1, SEMA7A, SCN2B, OASL, PDGFB, ISG20, TBX20, SDHC, MYH11, ECE2, SGK1, S1PR3, MAPT, CCL25,
FPR1, PIWIL1, XCR1, CD3G, FLT4, TOP2A, SFRP5, MID1, ACR, ACTN1, ISL1, NCF4, HTR1A, TRIM63, JAML, RPL32, ART1, IFI27, SLCO6A1, APEX1, ATM, CASR, CBR3, CD48, EIF4G3,
PHB2, IL27, KLF15, LRP1, IGF2, SDC4, CCL1, CYP1A1, DHX36, ITGA2, PRG2, CLEC4C, BCKDK, ESRRA, DDX56, PIWIL4, FCER1G, MCL1, AKR1B1, LMLN, PPA2, EDNRB, PYGM, RBMY1A1, RNASEH2C,
ACKR4, TNFRSF10B, TRIM25, CAMK2G, IL2RG, HLA-DMA, G3BP1, ADCY6, BMP2, MYH1, SI, FBXO32, HTR2C, SLC6A20, ATG3, MAPK9, CEACAM5, HLA-G, FGF23, SOX2, ENO2, CLEC4E, IFI44L, TSG101, MT1E,
CTTNBP2, CYP51A1, CALR3, PYGL, GABARAPL1, KBTBD7, FLNB, CAMKK2, CD244, CAV2, DES, CPT2, DTNA, XPR1, RUNX1, ADAM7, RABIF, KAT2B, TOR1A, PPARGC1B, SLC6A19, MGAM, PREP, GATA6, CDK4,
PRKCD, TOMM20, PMEL, BATF, SIGMAR1, CYP2J2, ALDH2, PDGFA, WNT1, MLIP, KCNJ5, PGAM5, THBS3, CHI3L1, FXN, PTGDR, AKT2, TUG1, CHGA, ALPL, PTPN22, ALPK3, DDX21, SEMA3A, CSK,
CHRM2, UBA7, IFNL3

Gene set: Myocarditis
An extrinsic cardiomyopathy that is characterized as an inflammation of the heart muscle. (Human Disease Ontology, DOID_820)
